# autosomal dominant intellectual developmental disorder 31

Organism: Danio rerio
Source: Alliance of Genome Resources disease annotations
Evidence codes: IEA electronic annotation

An autosomal dominant intellectual developmental disorder that has material basis in an autosomal dominant mutation of the PURA gene on chromosome 5q31.3.

Associated genes (2):
- puraa (purine-rich element binding protein Aa): implicated via orthology, IEA based on PURA (Hsa)
- purab (purine-rich element binding protein Ab): implicated via orthology, IEA based on PURA (Hsa)

Identifier: DOID:0070061
Synonyms: autosomal dominant mental retardation 31; autosomal dominant non-syndromic intellectual disability 31; GLOBAL DEVELOPMENTAL DELAY-VISUAL ANOMALIES-PROGRESSIVE CEREBELLAR ATROPHY-TRUNCAL HYPOTONIA SYNDROME; MRD31; NEDRIHF; neurodevelopmental disorder with neonatal respiratory insufficiency, hypotonia, and feeding difficulties
Parent terms: is a autosomal dominant intellectual developmental disorder
